Organism: Danio rerio
Source: Gene Ontology annotations
Aspect: molecular function
Evidence codes: ISS sequence or structural similarity

Genes annotated directly (1):
- mepcea (methylphosphate capping enzyme a): enables, ISS

GO term: RNA 5'-gamma-phosphate methyltransferase activity
Catalysis of the transfer of a methyl group from S-adenosyl-L-methionine to the 5'-gamma-phosphate in an RNA molecule.
Identifier: GO:1990276
Parent terms: is a O-methyltransferase activity; is a RNA methyltransferase activity; is a S-adenosylmethionine-dependent methyltransferase activity
